Organism: Homo sapiens
Source: miEAA, GO Annotations indirect mature

microRNAs (23):
hsa-miR-106a-3p, hsa-miR-122-5p, hsa-miR-124-3p, hsa-miR-130a-3p, hsa-miR-130b-3p, hsa-miR-183-5p, hsa-miR-24-3p, hsa-miR-301a-3p, hsa-miR-301b-3p, hsa-miR-3135b, hsa-miR-3652, hsa-miR-3666, hsa-miR-4284, hsa-miR-4295, hsa-miR-4423-5p, hsa-miR-4430, hsa-miR-454-3p, hsa-miR-504-3p, hsa-miR-5197-5p, hsa-miR-564, hsa-miR-6501-5p, hsa-miR-744-3p, hsa-miR-8057

microRNA set: lysobisphosphatidic acid metabolic process (GO:2001311)
